# Temtamy syndrome

Organism: Mus musculus
Source: Alliance of Genome Resources disease annotations
Evidence codes: IEA electronic annotation

A syndrome characterized by variable craniofacial dysmorphism, ocular coloboma, seizures, and brain abnormalities including partial or complete absence of the corpus callosum that has material basis in [zygosity of] mutation in the C12ORF57 gene on chromosome 12p13.31.

Associated genes (1):
- Grcc10 (gene rich cluster, C10 gene): implicated via orthology, IEA based on C12orf57 (Hsa)

Identifier: DOID:0111621
Synonyms: C12ORF57-RELATED CONDITION; craniofacial dysmorphism-coloboma-corpus callosum agenesis syndrome; Craniofacial dysmorphism with ocular coloboma absent corpus callosum and aortic dilatation; Dysmorphism, corpus callosum agenesis and colobomas; mental retardation with or without craniofacial dysmorphism, ocular coloboma, or abnormal corpus callosum; Temtamy-Shalash syndrome
Parent terms: is a autosomal recessive disease; is a coloboma; is a syndrome; is a Agenesis of Corpus Callosum; is a Craniofacial Abnormalities
